pons development
Canis lupus familiaris, Gene Ontology annotations

The process whose specific outcome is the progression of the pons over time, from its formation to the mature structure. The pons lies above the medulla and next to the cerebellum. The pons conveys information about movement from the cerebral hemisphere to the cerebellum.

Identifier: GO:0021548
Parent terms: is a animal gross anatomical part developmental process; part of metencephalon development
Child terms with annotated genes: abducens nucleus development (1); facial nucleus development (1)
Aspect: biological process
Evidence codes: IEA electronic annotation

Genes annotated directly (1):
- UQCRQ (ubiquinol-cytochrome c reductase complex III subunit VII): involved in, IEA

Further genes annotated to more specific terms (1):
- ATF2 (activating transcription factor 2)
